GO term: regulation of myoblast fusion
Species: Gallus gallus
Database: Gene Ontology annotations
Description: Any process that modulates the frequency, rate or extent of myoblast fusion.
Identifier: GO:1901739
Parent terms: is a regulation of syncytium formation by plasma membrane fusion
Regulates: regulates myoblast fusion
Child terms with annotated genes: negative regulation of myoblast fusion (2); positive regulation of myoblast fusion (4)
Aspect: biological process
Evidence codes: IBA biological aspect of ancestor; IEA electronic annotation; ISS sequence or structural similarity

Genes annotated directly (2):
- PLEKHO1 (pleckstrin homology domain containing O1): involved in, IBA
- MYOG (myogenin): involved in, IEA; ISS

Further genes annotated to more specific terms (6):
CFLAR A0A8V0XYT9 MYOD1 LOC107049991 TMEM182 RIPOR2
